# synaptic transmission, dopaminergic

Organism: Gallus gallus
Source: Gene Ontology annotations
Aspect: biological process
Evidence codes: IBA biological aspect of ancestor; IEA electronic annotation; ISS sequence or structural similarity

The vesicular release of dopamine. from a presynapse, across a chemical synapse, the subsequent activation of dopamine receptors at the postsynapse of a target cell (neuron, muscle, or secretory cell) and the effects of this activation on the postsynaptic membrane potential and ionic composition of the postsynaptic cytosol. This process encompasses both spontaneous and evoked release of neurotransmitter and all parts of synaptic vesicle exocytosis. Evoked transmission starts with the arrival of an action potential at the presynapse.

Genes annotated directly (4):
- THL (tyrosine hydroxylase): involved in, IBA
- ADORA2A (adenosine A2a receptor): involved in, IBA
- PARK7 (Parkinsonism associated deglycase): involved in, ISS
- TH (tyrosine hydroxylase): involved in, IBA

Genes annotated directly: involved in, IEA (6):
- DRD1 (dopamine receptor D1)
- DRD2 (dopamine receptor D2)
- A0A8V0Y409
- DRD4 (dopamine receptor D4)
- DRD3 (dopamine receptor D3)
- CRHBP (corticotropin releasing hormone binding protein)

Further genes annotated to more specific terms (1):
- SLC6A2 (solute carrier family 6 member 2)

Identifier: GO:0001963
Synonyms: dopaminergic synaptic transmission
Parent terms: is a chemical synaptic transmission
Child terms with annotated genes: dopamine uptake involved in synaptic transmission (2)
